DUSP14
Homo sapiens, miEAA, NPInter mature

microRNAs (34):
- hsa-miR-3146
- hsa-miR-557
- hsa-miR-1246
- hsa-miR-761
- hsa-miR-103a-2-5p
- hsa-miR-1184
- hsa-miR-424-3p
- hsa-miR-545-3p
- hsa-miR-223-3p
- hsa-miR-548n
- hsa-miR-376a-5p
- hsa-miR-214-3p
- hsa-miR-107
- hsa-miR-15b-3p
- hsa-miR-4291
- hsa-miR-369-3p
- hsa-miR-194-5p
- hsa-miR-16-1-3p
- hsa-miR-497-3p
- hsa-miR-525-3p
- hsa-miR-548c-3p
- hsa-miR-609
- hsa-miR-490-3p
- hsa-miR-2054
- hsa-miR-1285-3p
- hsa-miR-922
- hsa-miR-155-3p
- hsa-miR-9-3p
- hsa-miR-302c-3p
- hsa-miR-15a-3p
- hsa-miR-1301-3p
- hsa-miR-610
- hsa-miR-195-3p
- hsa-miR-612
